# pallor

Organism: Homo sapiens
Source: Harmonizome dataset HPO Gene-Disease Associations
Set type: phenotype
Association: gene-phenotype associations by mapping disease genes to disease phenotypes
Measurement: association by data aggregation

Abnormally pale skin. (Human Phenotype Ontology, HP_0000980)

Genes (43):
- ABCA4 (ATP binding cassette subfamily A member 4)
- BCL11A (BCL11 transcription factor A)
- CDIN1 (CDAN1 interacting nuclease 1)
- CLCN7 (Cl-/H+ antiporter 7)
- DHFR (dihydrofolate reductase)
- FANCA (FA complementation group A)
- FANCC (FA complementation group C)
- FANCD2 (FA complementation group D2)
- FANCE (FA complementation group E)
- FH (fumarate hydratase)
- GATA1 (GATA binding protein 1)
- GATA2 (GATA binding protein 2)
- HBA1 (hemoglobin subunit alpha 1)
- HBA2 (hemoglobin subunit alpha 2)
- HBB (hemoglobin subunit beta)
- HBG1 (hemoglobin subunit gamma 1)
- HBG2 (hemoglobin subunit gamma 2)
- KLF1 (KLF transcription factor 1)
- KLHL7 (kelch like family member 7)
- LRAT (lecithin retinol acyltransferase)
- MMACHC (metabolism of cobalamin associated C)
- MMADHC (metabolism of cobalamin associated D)
- MYD88 (MYD88 innate immune signal transduction adaptor)
- PIEZO1 (piezo type mechanosensitive ion channel component 1 (Er blood group))
- POMGNT1 (protein O-linked mannose N-acetylglucosaminyltransferase 1 (beta 1,2-))
- PUS1 (pseudouridine synthase 1)
- RPL11 (ribosomal protein L11)
- RPL15 (ribosomal protein L15)
- RPL26 (ribosomal protein L26)
- RPL35A (ribosomal protein L35a)
- RPL5 (ribosomal protein L5)
- RPS10 (ribosomal protein S10)
- RPS17 (ribosomal protein S17)
- RPS19 (ribosomal protein S19)
- RPS24 (ribosomal protein S24)
- RPS26 (ribosomal protein S26)
- RPS29 (ribosomal protein S29)
- RPS7 (ribosomal protein S7)
- SLC46A1 (solute carrier family 46 member 1)
- SNX10 (sorting nexin 10)
- TCIRG1 (T cell immune regulator 1, ATPase H+ transporting V0 subunit a3)
- TNFSF11 (TNF superfamily member 11)
- VPS13A (vacuolar protein sorting 13 homolog A)

Link: http://compbio.charite.de/hpoweb/showterm?id=HP:0000980
